Organism: Caenorhabditis elegans
Source: Alliance of Genome Resources disease annotations
Evidence codes: IEA electronic annotation

Associated genes (1):
- gldi-2 (EGF-like domain-containing protein): implicated via orthology, IEA based on Ldlr (Rno)

Further genes annotated to more specific terms (1):
- cyp-44A1 (putative cytochrome P450 CYP44)

Disease: xanthomatosis
A lipid storage disease that is characterized by the desposition of yellowish cholesterol-rich material in tendons or other body parts.
Identifier: DOID:3345
Synonyms: xanthelasmatosis; Xanthoma; xanthomas; xanthomatoses
Parent terms: is a lipid metabolism disorder; is a lipid storage disease
Child terms with annotated genes: cerebrotendinous xanthomatosis (1)
